Organism: Mus musculus
Source: RegNetwork

Targets (228):
1700058G18Rik 2510039O18Rik A230051N06Rik Aak1 Abhd17b Actb Ahctf1 Amhr2 Ankib1 Ankra2 Ankrd13a Ankrd24 Anks3 Aptx Aqp7 Arhgap29 Arhgap44 Armc8 Armcx2 Arsj Asb4 Aspa Atxn7 Atxn7l3 B3galt5
Bahcc1 Bend6 Bicdl2 Brsk1 Btaf1 Cadm1 Ccnl2 Cd40 Cd5l Cdx1 Celf2 Cep350 Cep55 Chmp4b Chmp5 Chtf8 Clec12b Cnksr2 Cntnap4 Col13a1 Cops7a Cops7b Crebrf Crh Ctnnd2
Cyb5r1 Dcc Dcx Ddx39b Dennd2b Dennd2d Desi2 Dkk2 Dlx3 Dock3 Dync1i1 Dynll1 Dyrk1a E130308A19Rik E2f5 Efna1 Egr2 Elac1 Elavl2 Enox1 Epb41l1 Epha5 Fam243 Fam3c Fam98a
Fgd4 Fgf13 Foxd3 Foxo1 Furin G3bp2 Gab2 Gabra1 Gabrb3 Glis1 Gpr153 Gpt Grhl2 Gria2 Grip2 Gtf2h1 Gxylt1 H3f3b Hbegf Hspa4 Id4 Igf1 Igf2bp3 Irx5 Itga4
Itga9 Itm2a Kcmf1 Kcnj6 Kctd1 Kif23 Klhdc1 Klhl42 Ldha Limk2 Lrp6 Lrrfip2 Lsm3 Luc7l Mamdc2 Maml3 Map3k1 Map7d1 Mapk8ip1 Marchf8 Mark1 Mast1 Mat2a Mgat3 Mical3
Mmp2 Mtrex Mylk Nalcn Ncoa6 Ndel1 Ndrg2 Neurod6 Nf1 Nfat5 Nrxn1 Ntaq1 Oas1h Oaz2 Odz2 Onecut2 Palld Pax7 Pcdh11x Pcdh20 Pdcd4 Pdpk1 Pdzrn3 Phf20l1 Pik3r1
Plpp1 Polg Ppp2r3a Ppp3cb Ppy Prrc2c Psd Psd3 Psmc3ip Psrc1 Pten Ptpn12 Ptpru Rassf3 Rbbp6 Rcan3 Rdh12 Rffl Rgs10 Rprd2 Rxrb Sack1g Scn3b Selenok Septin11
Sertad4b Sh3bgrl2 Shfl Siah1a Skap1 Slc10a7 Slc12a5 Slc35a2 Slc8a1 Smad2 Smarca4 Smim3 Smoc1 Snrpd1 Sorcs1 Sp5 Spmip3 Srsf1 Srsf11 Srsf3 Stk4 Stmn1 Stx1a Sypl1 Syt11
Tanc1 Taz Tceal3 Tceal6 Tcf4 Tead1 Tet3 Thop1 Tmem141 Tmem219 Tmem41a Tmem87b Tmub2 Tnfsf8 Tob1 Tom1 Tsc22d2 Ttc39b Ttl Tube1 Twf2 Txlng Ubn2 Unc5c Vps26a
Zbtb22 Zfp287 Zfp827

Regulator: mmu-miR-486-5p
